Organism: Homo sapiens
Source: Enrichr library Azimuth 2023
Set type: marker genes of a cell type
Resource: https://azimuth.hubmapconsortium.org/

Genes (9):
ARHGDIB, IL2RG, HMGN2, STMN1, CD3D, HMGB2, IL32, CORO1A, RAC2

Gene set: Lung V2 (HLCA)-ann Finest level-T Cells Proliferating
